Organism: Mus musculus
Source: DoRothEA
Confidence scale: A (highest, curated) to E (lowest, predicted from motifs or co-expression)

Confidence B, positive mode of regulation (11):
- Abcb1a (ATP-binding cassette, sub-family B member 1A)
- Abcb1b (ATP-binding cassette, sub-family B member 1B)
- Actb (actin, beta)
- Ap3m2 (adaptor-related protein complex 3, mu 2 subunit)
- Cd74 (CD74 antigen (invariant polypeptide of major histocompatibility complex, class II antigen-associated))
- Ddit3 (DNA-damage inducible transcript 3)
- Fdps (farnesyl diphosphate synthetase)
- Fxr2 (FMR1 autosomal homolog 2)
- Pnrc2 (proline-rich nuclear receptor coactivator 2)
- Sp3 (trans-acting transcription factor 3)
- Zfp608 (zinc finger protein 608)

Transcription factor: Nfya (nuclear transcription factor-Y alpha)
